# wnt7a

Organism: Homo sapiens
Source: Harmonizome dataset GeneRIF Biological Term Annotations
Set type: biological term
Association: gene-biological term associations from literature-supported statements describing functions of genes
Measurement: association by literature curation

wingless-type MMTV integration site family, member 7A. This gene is a member of the WNT gene family, which consists of structurally related genes that encode secreted signaling proteins. These proteins have been implicated in oncogenesis and in several developmental processes, including regulation of cell fate and patterning during embryogenesis. This gene is involved in the development of the anterior-posterior axis in the female reproductive tract, and also plays a critical role in uterine smooth muscle pattering and maintenance of adult uterine function. Mutations in this gene are associated with Fuhrmann and Al-Awadi/Raas-Rothschild/Schinzel phocomelia syndromes. [provided by RefSeq, Jul 2008] (NCBI Entrez Gene Database, 7476)

Genes (12):
- MMP12 (matrix metallopeptidase 12)
- CAND2 (cullin associated and neddylation dissociated 2 (putative))
- FZD9 (frizzled class receptor 9)
- WNT7A (Wnt family member 7A)
- WNT5A (Wnt family member 5A)
- HDAC11 (histone deacetylase 11)
- FOXA1 (forkhead box A1)
- CTNNB1 (catenin beta 1)
- TGFB1 (transforming growth factor beta 1)
- WNT9B (Wnt family member 9B)
- WNT4 (Wnt family member 4)
- DNMT1 (DNA methyltransferase 1)
